Organism: Homo sapiens
Source: Harmonizome dataset GO Biological Process Annotations 2023
Set type: biological process
Association: gene-biological process associations from curated gene annotations
Measurement: association by literature curation

Genes (19):
ACP3, C3, CHGA, F2, GPER1, GRP, GSK3A, KLK14, KLK5, KLK6, LRPAP1, MRAP2, NECAB2, PDE6G, PDE6H, PHB1, PRKCA, PRMT5, SLC39A14

Gene list: positive regulation of G protein-coupled receptor signaling pathway
Any process that activates or increases the frequency, rate or extent of G-protein coupled receptor protein signaling pathway activity. (Gene Ontology, GO_0045745)
Link: http://amigo.geneontology.org/amigo/term/GO_0045745
